anaplastic large cell lymphoma
Xenopus laevis, Alliance of Genome Resources disease annotations

A non-Hodgkin lymphoma involving aberrant T-cells.

Identifier: DOID:0050744
Synonyms: anaplastic large-cell lymphomas; CD30+ Anaplastic Large Cell Lymphoma; CD30 Positive Anaplastic Large Cell Lymphoma; Ki 1 Lymphoma; Ki-1 Lymphomas; Lymphoma, Large-Cell, Ki-1
Parent terms: is a T-cell non-Hodgkin lymphoma
Evidence codes: IEA electronic annotation

Associated genes (4):
- junb.L (jun B proto-oncogene L homeolog): marker via orthology, IEA based on JUNB (Hsa)
- junb.S (jun B proto-oncogene S homeolog): marker via orthology, IEA based on JUNB (Hsa)
- irf4.S (interferon regulatory factor 4 S homeolog): implicated via orthology, IEA based on IRF4 (Hsa)
- irf4.L (interferon regulatory factor 4 L homeolog): implicated via orthology, IEA based on IRF4 (Hsa)
